# Eiken syndrome

Organism: Rattus norvegicus
Source: Rat Genome Database disease ontology annotations
Evidence codes: ISO sequence orthology

A bone development disease characterized by severely delayed ossification primarily of the epiphyses, pelvis, hands, and feet and abnormal bone modeling of the hands and feet that has material basis in homozygous or compound heterozygous mutation in the PTHR1 gene on chromosome 3p21.31.

Genes annotated directly (1):
- Pth1r (parathyroid hormone 1 receptor): ISO from CTD; ISO from OMIM; ISO PMID:15525660; 1 more

Identifier: DOID:0111732
Synonyms: bone modeling defect of hands and feet; Eiken skeletal dysplasia
Parent terms: is a autosomal recessive disease; is a osteochondrodysplasia; is a Congenital Foot Deformities; is a Congenital Hand Deformities
